Organism: Homo sapiens
Source: MSigDB 2026.2.Hs, WikiPathways

Members (19):
- ATG10 (autophagy related 10)
- ATG12 (autophagy related 12)
- ATG13 (autophagy related 13)
- ATG16L1 (autophagy related 16 like 1)
- ATG16L2 (autophagy related 16 like 2)
- ATG3 (autophagy related 3)
- ATG4A (autophagy related 4A cysteine peptidase)
- ATG5 (autophagy related 5)
- ATG7 (autophagy related 7)
- BECN1 (beclin 1)
- MAP1LC3A (microtubule associated protein 1 light chain 3 alpha)
- MTOR (mechanistic target of rapamycin kinase)
- PIK3C3 (phosphatidylinositol 3-kinase catalytic subunit type 3)
- PIK3R4 (phosphoinositide-3-kinase regulatory subunit 4)
- RB1CC1 (RB1 inducible coiled-coil 1)
- ULK1 (unc-51 like autophagy activating kinase 1)
- ULK2 (unc-51 like autophagy activating kinase 2)
- WIPI1 (WD repeat domain, phosphoinositide interacting 1)
- ZFYVE1 (zinc finger FYVE-type containing 1)

Set: WP_HOST_PATHOGEN_INTERACTION_OF_HUMAN_CORONAVIRUSES_AUTOPHAGY
Host pathogen interaction of human coronaviruses autophagy
Exact source: WP4863
